neutrophilia
Homo sapiens, Harmonizome dataset GeneRIF Biological Term Annotations

Set type: biological term
Association: gene-biological term associations from literature-supported statements describing functions of genes
Measurement: association by literature curation

Genes (13):
AGER CSF3R CXCL2 CXCL8 CXCR2 IL17RD IL6 NFKB1 PON2 PPARG REL RELA SELPLG
